Relations of Homo sapiens PAGR1 in curated interaction databases, through Pathway Commons

PAGR1 interacts with APP (BioGRID) [PMID 21832049]; AR (IntAct/BioGRID) [PMID 23161582, 33640491]; ASH2L (IntAct/BioGRID/HPRD) [PMID 17500065, 23508102, 24981860]; ATAD3B (BioGRID) [PMID 23508102]; DPY30 (IntAct/BioGRID) [PMID 17500065, 23508102, 24981860]; ERG (IntAct/BioGRID) [PMID 35140242]; ESR1 (IntAct/BioGRID) [PMID 19039327]; FOS (IntAct/BioGRID) [PMID 35140242]; FOXI1 (IntAct/BioGRID) [PMID 35140242]; GATA2 (IntAct/BioGRID) [PMID 35140242]; GCM1 (IntAct/BioGRID) [PMID 35140242]; GLRA1 (IntAct) [PMID 23161582]; GRIN1 (BioGRID) [PMID 19556342]; H4C1 (BioGRID) [PMID 30804502]; H4C11 (BioGRID) [PMID 30804502]; H4C12 (BioGRID) [PMID 30804502]; H4C13 (BioGRID) [PMID 30804502]; H4C14 (BioGRID) [PMID 30804502]; H4C15 (BioGRID) [PMID 30804502]; H4C16 (BioGRID) [PMID 30804502]; H4C2 (BioGRID) [PMID 30804502]; H4C3 (BioGRID) [PMID 30804502]; H4C4 (BioGRID) [PMID 30804502]; H4C5 (BioGRID) [PMID 30804502]; H4C6 (BioGRID) [PMID 30804502].
PAGR1 interacts with H4C8 (BioGRID) [PMID 30804502]; H4C9 (BioGRID) [PMID 30804502]; HEXIM1 (HPRD) [PMID 17500065]; HNF1B (IntAct/BioGRID) [PMID 35140242]; HNF4A (BIND/IntAct/BioGRID) [PMID 14988562, 35140242]; HSPA12B (BioGRID) [PMID 33961781]; KDM6A (IntAct/BioGRID) [PMID 17178841, 17500065, 23508102, 24981860, 33961781]; KMT2B (BioGRID/HPRD) [PMID 17500065]; KMT2C (IntAct/BioGRID/HPRD) [PMID 17500065, 23508102, 24981860]; KMT2D (IntAct/BioGRID) [PMID 17178841, 17500065, 23508102, 24981860, 33961781]; MYC (BioGRID) [PMID 35013218]; MYOD1 (IntAct/BioGRID) [PMID 35140242]; NCOA1 (IntAct/BioGRID) [PMID 19039327]; NCOA6 (IntAct/BioGRID/HPRD) [PMID 17500065, 23508102, 24981860]; NFIB (IntAct/BioGRID) [PMID 35140242]; NR1H4 (BioGRID) [PMID 19556342]; NXT1 (BioGRID) [PMID 33961781]; PAX6 (IntAct/BioGRID) [PMID 35140242]; PAXIP1 (IntAct/BioGRID/HPRD) [PMID 17178841, 17500065, 19124460, 23508102, 24981860, 33961781]; QDPR (BioGRID) [PMID 33961781]; RBBP5 (IntAct/BioGRID/HPRD) [PMID 17500065, 23508102, 24981860]; RIGI (BioGRID) [PMID 32513696]; RO60 (BioGRID) [PMID 22939629]; RPS17 (BioGRID) [PMID 23508102]; SLC25A6 (BioGRID) [PMID 23508102].
PAGR1 interacts with SLX1A (IntAct/BioGRID) [PMID 19596235]; SLX1B (IntAct/BioGRID) [PMID 19596235]; SLX4IP (IntAct/BioGRID) [PMID 19596235]; SP7 (IntAct/BioGRID) [PMID 35140242]; TBXT (IntAct/BioGRID) [PMID 35140242]; TLX1 (IntAct/BioGRID) [PMID 35140242]; TP53 (IntAct) [PMID 19039327]; TP53RK (BioGRID) [PMID 33961781]; TRUB2 (IntAct) [PMID 27184079]; UTY (BioGRID) [PMID 33961781]; VPS45 (HPRD) [PMID 17500065]; WDR5 (IntAct/BioGRID) [PMID 17500065, 19124460, 23508102, 24981860, 27705803]; XPO1 (BioGRID) [PMID 26673895].
PAGR1 is affected by zinc(2+) (IntAct) [PMID 14681455, 17500065, 22266653, 23508102, 25998713, 26886794 and 1 more].
PAGR1 is in a complex with ASH2L (IntAct/CORUM) [PMID 14681455, 17500065, 22266653, 23508102, 25998713, 26886794 and 1 more]; DPY30 (IntAct/CORUM) [PMID 14681455, 17500065, 22266653, 23508102, 25998713, 26886794 and 1 more]; KDM6A (IntAct/CORUM) [PMID 14681455, 17500065, 22266653, 23508102, 25998713, 26886794 and 1 more]; KMT2B (CORUM) [PMID 17500065]; KMT2C (IntAct/CORUM) [PMID 14681455, 17500065, 22266653, 23508102, 25998713, 26886794 and 1 more]; KMT2D (IntAct/CORUM) [PMID 14681455, 17500065, 22266653, 23508102, 25998713, 26886794 and 1 more]; NCOA6 (IntAct/CORUM) [PMID 14681455, 17500065, 22266653, 23508102, 25998713, 26886794 and 1 more]; PAXIP1 (IntAct/CORUM) [PMID 14681455, 17500065, 22266653, 23508102, 25998713, 26886794 and 1 more]; RBBP5 (IntAct/CORUM) [PMID 14681455, 17500065, 22266653, 23508102, 25998713, 26886794 and 1 more]; WDR5 (IntAct/CORUM) [PMID 14681455, 17500065, 22266653, 23508102, 25998713, 26886794 and 1 more].